Organism: Homo sapiens
Source: Enrichr library CCLE Proteomics 2020
Set type: proteins with high abundance in a cell line or tissue by mass spectrometry
Resource: https://portals.broadinstitute.org/ccle

Genes (533):
AASDH ABCA10 ABCB1 ABCB11 ABCB4 ABCC4 ABCC5 ABCG1 ABI3BP ACAD11 ACOT9 ACSL1 ACSL3 ACSL6 ADCY5 ADCY6 ADGRG2 AFAP1L1 AGO2 AKR1B1 ALCAM ALDH1L2 ALG11 ALG5 AMIGO2
ANGPTL3 ANGPTL4 ANKRD2 ANO10 ANPEP ANXA2 AP1M1 AP2A2 AP2B1 AP2M1 AP2S1 APOL2 ARHGAP26 ARHGEF28 ARRDC1 ASB8 ASPHD2 ASTE1 ATP1B1 ATP5MK ATR BCS1L BICC1 BMS1 BSCL2
CA2 CAMK2B CASK CAV1 CAVIN3 CCDC154 CCL20 CCL5 CCT3 CCT8 CD200 CD34 CD70 CDC42BPB CDCP1 CDH16 CDH6 CDR2L CDS2 CENPB CES2 CFLAR CFP CGNL1 CHD2
CHST3 CLDN1 CLTC CMPK2 CMTR1 CNIH1 CNNM4 CNTNAP1 CNTNAP3 CNTNAP3B COBLL1 COG6 COL23A1 COX4I1 COX7A2L COX7B CPEB2 CPEB3 CPM CPNE5 CPNE7 CPNE8 CREB5 CRYAB CRYM
CSF2RA CSNK1G2 CSNK1G3 CTC1 CXCL1 CXCL3 CXCL5 CYB5R2 CYC1 CYFIP1 CYP2J2 DCAF13 DCLRE1C DCN DDX21 DDX27 DDX60L DENND2D DENND3 DERL2 DGKD DGKH DHCR24 DHRS7B DHX15
DIP2C DIXDC1 DNAJC13 DNAL4 DNM3 DPP4 DTX3L DUOX1 EARS2 EDAR EDARADD EFCAB5 EHD4 EIF2AK2 EIF2S3 EIF3H EIF3L EIF4A3 EMC1 EMC3 ENTPD6 EPHA2 EPHA6 EPS8L2 EPSTI1
ERAP1 ERGIC1 ESYT2 F2RL1 FAM135A FAS FBXO6 FCER2 FCHO2 FGD4 FGF2 FICD FKBP5 FLII FLNB FMNL2 FNDC3A FOXC2 FRMD3 FSBP GALNT14 GALNT7 GCNT2 GCNT3 GLDC
GLS GLT8D1 GNAI3 GOLT1B GPR180 GPR39 GPRC5C GPT2 GRAMD2B GRB7 GRPEL2 GTPBP4 HACD3 HAVCR1 HELZ2 HERC5 HERC6 HGD HHIP HKDC1 HLA-A HNF1B HOGA1 HOOK1 HSP90AB3P
ICMT IFI44 IFI44L IFI6 IFIH1 IFIT1 IFIT2 IFIT3 IFIT5 IFRD2 IFT80 IGFBP1 IGFBP4 IKBIP IL18 IL4I1 ILF2 INO80 INSIG2 IRAK3 IRF1 ITPR3 JAM2 KAT2B KCNH7
KCTD1 KDELR3 KIAA0753 KLF4 KMO KRT17 LAMA2 LAMA3 LAMC2 LAP3 LARP6 LARS2 LIPH LNPEP LONP1 LOX LPAR1 LPIN3 LRRC8D LRRC8E LURAP1L MACROH2A2 MAK16 MAP3K5 MAP3K6
MAP6 MCU MCUB MDGA1 MEIOC MICU1 MICU2 MINK1 MLLT3 MLXIPL MMP7 MON1B MRPS15 MRPS24 MRPS27 MRPS5 MRPS9 MSH3 MT-CO1 MT-CO2 MT-ND3 MT-ND5 MTREX MTRR MX1
MX2 MXRA5 MYO19 MYO1C MYOF NAT14 NBEAL1 NBPF1 NCEH1 NCKAP1 NDRG4 NDST1 NGEF NOC2L NOC3L NOC4L NOL6 NPC1L1 NUDCD1 OAS2 OAS3 OASL OCC1 ODR4 OGFRL1
ORMDL1 PAGE1 PARD6B PARP14 PARP9 PAX8 PC PCK2 PCOLCE2 PDGFA PDXK PDZK1 PDZK1IP1 PET117 PFKFB3 PFKP PGM2L1 PIGG PIK3AP1 PITPNM1 PKD2 PLCZ1 PLEC PLLP PLSCR1
PNO1 PNPLA6 PNPT1 POLRMT PON2 POP1 PORCN PPP1R14A PRKAG2 PRKCI PRKX PRODH PROSER2 PRPF38B PRRG1 PSMA3 PSMB1 PSMB8 PSMD3 PTCD3 PTDSS1 PTDSS2 PTPRD PTPRJ PYGB
PYGL RAB3C RAB5A RACK1 RAD50 RBCK1 RBM47 RBPMS RDH10 RDH14 REEP5 RFT1 RGS20 RIGI RIPK4 RMC1 RMDN1 RNF121 RNF213 RPF2 RPL10 RPL13A RPL15 RPL18 RPL18A
RPL21 RPL24 RPL27A RPL29 RPL3 RPL30 RPL34 RPL35 RPL35A RPL36 RPL37A RPL4 RPL5 RPL6 RPL7 RPS24 RPS26 RRAD RSL1D1 RSPRY1 RTN4 RUVBL2 RXYLT1 SAA2 SALL1
SAMD8 SAMD9L SAMHD1 SBNO2 SCAMP4 SEC14L2 SEC61A1 SEMA4B SEZ6L SGIP1 SH3RF2 SHANK1 SHISA2 SHKBP1 SHROOM4 SIPA1L3 SKOR1 SLC1A5 SLC20A1 SLC30A1 SLC30A9 SLC33A2 SLC34A2 SLC35A3 SLC38A1
SLC38A2 SLC4A7 SLC60A2 SLC61A1 SLC6A6 SLCO4A1 SLFN11 SLPI SMAD3 SMC5 SMC6 SMDT1 SMIM7 SNPH SNRPD1 SNTB1 SNX25 SORBS1 SP110 SP140 SPON1 SPTAN1 SQOR SRGAP3 SRPRB
STAG2 STAT1 STBD1 STK32C STRIP1 STS STT3B STX10 STX4 STXBP3 SUCLA2 SVIL SYNGR3 TAGLN3 TAOK1 TAP1 TAP2 TAPBP TASOR TBC1D1 TBC1D2 TBC1D20 TBX15 TCP1 TFPI2
TGM2 TGM5 THSD1 TIAM1 TICAM2 TINAGL1 TK2 TLR2 TLR3 TLR9 TMCC3 TMEM11 TMEM115 TMEM163 TMEM205 TMEM258 TMEM39A TMEM43 TMEM47 TMEM51 TMEM67 TMOD1 TMX1 TNFRSF6B TPCN1
TRAM1 TRIM21 TRIM23 TRPM4 TSHZ3 TSR1 TUBGCP5 UBA7 UBASH3B UBTD2 UNC13C UPK1B UPK2 UQCC3 UQCR10 UQCRC2 USP18 UTP20 UTP6 VCPKMT VEZT VPS26A VWA8 WASF3 WASHC4
XRCC5 XRCC6 YIPF6 ZCCHC14 ZHX3 ZMPSTE24 ZNF277 ZNF749

Gene set: OV56 OVARY TenPx35
